# KEGG_MEDICUS_VARIANT_SCRAPIE_CONFORMATION_PRPSC_TO_PRNP_PI3K_NOX2_SIGNALING_PATHWAY

Organism: Homo sapiens
Source: MSigDB 2026.2.Hs, KEGG MEDICUS pathways

Pathway Definition from KEGG: PRNP* -> CAV -> FYN -> PI3K -> PRKCD -> NOX2 -> ROS. Scrapie conformation PrPSc to PRNP-PI3K-NOX2 signaling pathway. Pathway ID: N01205. Pathway type: Variant. Pathway class: nt06465 Prion disease.

Members (16):
- FYN (FYN proto-oncogene, Src family tyrosine kinase)
- NCF2 (neutrophil cytosolic factor 2)
- CAV2 (caveolin 2)
- RAC1 (Rac family small GTPase 1)
- PIK3CA (phosphatidylinositol-4,5-bisphosphate 3-kinase catalytic subunit alpha)
- PRNP (prion protein (Kanno blood group))
- RAC2 (Rac family small GTPase 2)
- CYBB (cytochrome b-245 beta chain)
- CYBA (cytochrome b-245 alpha chain)
- CAV3 (caveolin 3)
- NCF1 (neutrophil cytosolic factor 1)
- PRKCD (protein kinase C delta)
- PIK3CD (phosphatidylinositol-4,5-bisphosphate 3-kinase catalytic subunit delta)
- NCF4 (neutrophil cytosolic factor 4)
- PIK3CB (phosphatidylinositol-4,5-bisphosphate 3-kinase catalytic subunit beta)
- CAV1 (caveolin 1)

Exact source: N01205
